Therapeutic Target Database, successful target

Drugs by highest clinical status
Approved: Asenapine (modulator); Hyqvia (modulator)
Phase 2: PEGPH20 (modulator)
Phase 1/2: PEGylated hyaluronidase (human recombinant) (modulator)

Class: Glycosylase
Target: Hyaluronidase (HYAL)
